# PD182501

Organism: Homo sapiens
Source: Probes & Drugs

Targets (4):
- TRPA1 (transient receptor potential cation channel subfamily A member 1): cellular pActivity 4.58
- TRPV1 (transient receptor potential cation channel subfamily V member 1): cellular pActivity 5.0
- CNR1 (cannabinoid receptor 1): cellular pActivity 5.8
- CNR2 (cannabinoid receptor 2): cellular pActivity 5.33
